Organism: Homo sapiens
Source: Enrichr library PheWeb 2019
Set type: genes mapped to variants associated with a trait
Resource: http://pheweb.sph.umich.edu/

Genes (14):
- AC007461.1
- AC007557.1
- CAMK1G (calcium/calmodulin dependent protein kinase IG)
- FANCL (FA complementation group L)
- LRRIQ3 (leucine rich repeats and IQ motif containing 3)
- MSR1 (macrophage scavenger receptor 1)
- NR4A2 (nuclear receptor subfamily 4 group A member 2)
- STIM2 (stromal interaction molecule 2)
- STXBP5 (syntaxin binding protein 5)
- TBC1D9 (TBC1 domain family member 9)
- TRPV2 (transient receptor potential cation channel subfamily V member 2)
- TUSC1 (tumor suppressor candidate 1)
- USP13 (ubiquitin specific peptidase 13)
- ZNF813 (zinc finger protein 813)

Set: Symbolic dysfunction
